MSTO2P (misato family member 2, pseudogene)
Homo sapiens, LncTarD

Positively regulated targets (2):
- EZH2 (enhancer of zeste 2 polycomb repressive complex 2 subunit): Lung cancer, interact with protein, cell proliferation(+);cell autophagy(+); PMID 31081092
- MIR335 (microRNA 335): Gastric cancer, cell proliferation(+);colony formation(+); PMID 28618927
